# KDR (kinase insert domain receptor)

Organism: Homo sapiens
Source: PTMsigDB
Category: kinase substrate sites from in vitro kinase-to-phosphosite screens

Substrates and sites (49):
- SNAP29 (synaptosome associated protein 29): Y44
- CHERP (calcium homeostasis endoplasmic reticulum protein): Y903
- NIBAN1 (niban apoptosis regulator 1): Y132
- RPLP0 (ribosomal protein lateral stalk subunit P0): Y24
- WAPL (WAPL cohesin release factor): Y452
- P31941-2: Y118; Y124
- MFAP1 (microfibril associated protein 1): Y276
- GADD45GIP1 (GADD45G interacting protein 1): Y166
- HDLBP (high density lipoprotein binding protein): Y40
- TJP1 (tight junction protein 1): Y1281
- FH (fumarate hydratase): Y448
- GYG1 (glycogenin 1): Y315
- MCM5 (minichromosome maintenance complex component 5): Y248
- RBM26 (RNA binding motif protein 26): Y349
- RBM4 (RNA binding motif protein 4): Y37
- EPB41L2 (erythrocyte membrane protein band 4.1 like 2): Y623
- CDK13 (cyclin dependent kinase 13): Y399
- NPM1 (nucleophosmin 1): Y67
- MED1 (mediator complex subunit 1): Y1476
- LMNA (lamin A/C): Y45
- SLC7A6OS (solute carrier family 7 member 6 opposite strand): Y300
- UPF3B (UPF3B regulator of nonsense mediated mRNA decay): Y160
- KDR (kinase insert domain receptor): Y1214
- KATNB1 (katanin regulatory subunit B1): Y382
- WDR44 (WD repeat domain 44): Y11
- RPL27 (ribosomal protein L27): Y49
- USO1 (USO1 vesicle transport factor): Y655
- KRI1 (KRI1 homolog): Y227
- DSP (desmoplakin): Y56
- SLC4A2 (solute carrier family 4 member 2): Y59
- SF3B2 (splicing factor 3b subunit 2): Y371
- RPL18A (ribosomal protein L18a): Y63
- TRIP4 (thyroid hormone receptor interactor 4): Y345
- NUCKS1 (nuclear casein kinase and cyclin dependent kinase substrate 1): Y26
- DDX5 (DEAD-box helicase 5): Y439
- PARVA (parvin alpha): Y124
- CAP1 (cyclase associated actin cytoskeleton regulatory protein 1): Y43
- DENR (density regulated re-initiation and release factor): Y27
- RPL7 (ribosomal protein L7): Y139
- NUCLEOLIN (nucleolin multifunctional protein): Y462
- LRPAP1 (LDL receptor related protein associated protein 1): Y246
- CAST (calpastatin): Y701
- DPF2 (double PHD fingers 2): Y172
- CAND1 (cullin associated and neddylation dissociated 1): Y6
- KPNA4 (karyopherin subunit alpha 4): Y474
- LTV1 (LTV1 ribosome biogenesis factor): Y301
- PRRC2C (proline rich coiled-coil 2C): Y164
- SUGT1 (SGT1 assembly cochaperone of MIS12 kinetochore complex): Y251
- HNRNPM (heterogeneous nuclear ribonucleoprotein M): Y64
